negative regulation of cargo loading into COPII-coated vesicle (GO:1901303)
Homo sapiens, miEAA, GO Annotations indirect mature

microRNAs (84):
hsa-miR-542-3p hsa-miR-134-3p hsa-miR-32-5p hsa-miR-25-3p hsa-miR-381-3p hsa-miR-210-5p hsa-miR-215-5p hsa-miR-4330 hsa-miR-2053 hsa-miR-29b-3p hsa-miR-106b-5p hsa-miR-627-5p hsa-miR-335-3p hsa-miR-6768-5p hsa-miR-4325 hsa-miR-6823-5p hsa-miR-100-5p hsa-miR-4725-5p hsa-miR-642a-3p hsa-miR-6516-3p hsa-miR-548f-3p hsa-miR-888-3p hsa-miR-4503 hsa-miR-24-3p hsa-miR-379-3p
hsa-miR-8073 hsa-miR-6510-5p hsa-miR-761 hsa-miR-6792-5p hsa-miR-5007-3p hsa-miR-548az-3p hsa-miR-92b-3p hsa-miR-8068 hsa-miR-548o-3p hsa-miR-302a-5p hsa-miR-10b-3p hsa-miR-107 hsa-miR-4504 hsa-miR-9500 hsa-miR-624-3p hsa-miR-3619-5p hsa-miR-193b-3p hsa-miR-22-3p hsa-miR-548e-3p hsa-miR-210-3p hsa-miR-548a-3p hsa-miR-6730-3p hsa-miR-4714-3p hsa-miR-4749-3p hsa-miR-4734
hsa-miR-937-5p hsa-miR-6759-5p hsa-miR-6793-5p hsa-miR-324-3p hsa-miR-649 hsa-miR-214-3p hsa-miR-1913 hsa-miR-509-3p hsa-miR-8081 hsa-miR-767-5p hsa-miR-29c-3p hsa-miR-20a-5p hsa-miR-1-5p hsa-miR-548av-3p hsa-miR-548ar-3p hsa-miR-29a-3p hsa-miR-642b-3p hsa-miR-3621 hsa-miR-192-5p hsa-miR-92a-3p hsa-miR-363-3p hsa-miR-183-5p hsa-miR-3121-5p hsa-miR-7703 hsa-miR-335-5p
hsa-miR-29b-2-5p hsa-miR-103a-3p hsa-miR-1267 hsa-miR-300 hsa-miR-1323 hsa-miR-367-3p hsa-miR-342-3p hsa-miR-3658 hsa-miR-6748-5p
